Organism: Homo sapiens
Source: DisGeNET, all sources
Class: Disease or Syndrome

Score 0.3 or more (14):
ABCA3, SFTPC, PARN, TERC, TERT, RTEL1, SFTPA1, DSP, FAM13A, ATP11A, STN1, DPP9, MUC5B, SFTPA2

Score 0.1 to 0.3 (2):
IL6, CFTR

Score below 0.1, mostly text-mined (39):
- IL4 (interleukin 4)
- CXCL8 (C-X-C motif chemokine ligand 8)
- IL13 (interleukin 13)
- IRF5 (interferon regulatory factor 5)
- MS4A1 (membrane spanning 4-domains A1)
- TNFRSF8 (TNF receptor superfamily member 8)
- CHI3L1 (chitinase 3 like 1)
- VCAN (versican)
- CCN2 (cellular communication network factor 2)
- DCN (decorin)
- FN1 (fibronectin 1)
- HNF4A (hepatocyte nuclear factor 4 alpha)
- IFNG (interferon gamma)
- IL1B (interleukin 1 beta)
- IL1RN (interleukin 1 receptor antagonist)
- IL4R (interleukin 4 receptor)
- CXCR1 (C-X-C motif chemokine receptor 1)
- CXCR2 (C-X-C motif chemokine receptor 2)
- MT-CO2 (mitochondrially encoded cytochrome c oxidase II)
- SERPINE1 (serpin family E member 1)
- SERPINA1 (serpin family A member 1)
- PTBP1 (polypyrimidine tract binding protein 1)
- PTGS2 (prostaglandin-endoperoxide synthase 2)
- S100A4 (S100 calcium binding protein A4)
- SDC4 (syndecan 4)
- STAT4 (signal transducer and activator of transcription 4)
- TGFB1 (transforming growth factor beta 1)
- TNF (tumor necrosis factor)
- USF2 (upstream transcription factor 2, c-fos interacting)
- CXCL13 (C-X-C motif chemokine ligand 13)
- NLRP1 (NLR family pyrin domain containing 1)
- SRRM2 (serine/arginine repetitive matrix 2)
- RBMS3 (RNA binding motif single stranded interacting protein 3)
- ATL1 (atlastin GTPase 1)
- TLR9 (toll like receptor 9)
- KRT20 (keratin 20)
- PNO1 (partner of NOB1 homolog)
- MAK16 (MAK16 homolog)
- MTCO2P12 (MT-CO2 pseudogene 12)

Disease: Hamman-Rich syndrome
UMLS: C0085786
